NF-kappa-B inhibitor alpha (NFKBIA)
Therapeutic Target Database, clinical trial target

Gene: NFKBIA
Synonyms: I-kappa-B-alpha; IkB-alpha; IkappaBalpha; Major histocompatibility complex enhancer-binding protein MAD3
Function: Inhibits the activity of dimeric NF-kappa-B/REL complexes by trapping REL dimers in the cytoplasm through masking of their nuclear localization signals. On cellular stimulation by immune and proinflammatory responses, becomes phosphorylated promoting ubiquitination and degradation, enabling the dimeric RELA to translocate to the nucleus and activate transcription.

Drugs by highest clinical status
Phase 3: I3C
Phase 2: Fucoxanthin
